# mir429

Organism: Homo sapiens
Source: Harmonizome dataset GeneRIF Biological Term Annotations
Set type: biological term
Association: gene-biological term associations from literature-supported statements describing functions of genes
Measurement: association by literature curation

microRNA 429. microRNAs (miRNAs) are short (20-24 nt) non-coding RNAs that are involved in post-transcriptional regulation of gene expression in multicellular organisms by affecting both the stability and translation of mRNAs. miRNAs are transcribed by RNA polymerase II as part of capped and polyadenylated primary transcripts (pri-miRNAs) that can be either protein-coding or non-coding. The primary transcript is cleaved by the Drosha ribonuclease III enzyme to produce an approximately 70-nt stem-loop precursor miRNA (pre-miRNA), which is further cleaved by the cytoplasmic Dicer ribonuclease to generate the mature miRNA and antisense miRNA star (miRNA*) products. The mature miRNA is incorporated into a RNA-induced silencing complex (RISC), which recognizes target mRNAs through imperfect base pairing with the miRNA and most commonly results in translational inhibition or destabilization of the target mRNA. The RefSeq represents the predicted microRNA stem-loop. [provided by RefSeq, Sep 2009] (NCBI Entrez Gene Database, 554210)

Genes (15):
MIR125B1, MIR429, MIR100, MIR200A, SOX2, ONECUT2, MIR7-1, EP300, MIR29C, MIR192, MIR200C, MIR99A, MIR141, MIR200B, MIR93
